# Potocki-Lupski syndrome

Organism: Rattus norvegicus
Source: Rat Genome Database disease ontology annotations
Evidence codes: ISO sequence orthology; ISS sequence or structural similarity

A chromosomal duplication syndrome characterized by hypotonia, failure to thrive, mental retardation, pervasive developmental disorders and congenital anomalies that has material basis in contiguous gene syndrome caused by duplication of chromosome 17p11.2.

Genes annotated directly (2):
- Flcn (folliculin): ISO from CTD; ISO from ClinVar PMID:12204536
- Rai1 (retinoic acid induced 1): ISO from CTD PMID:17517686; ISS from MouseDO

Identifier: DOID:0060853
Synonyms: 17p11.2 microduplication syndrome; chromosome 17p11.2 duplication syndrome; chromosome 17, trisomy 17p11 2; duplication 17p11.2 syndrome; duplication 17p11 2; Potocki-Lupski syndrome (dup(17)(p11.2p11.2))
Parent terms: is a Trisomy; is a Multiple Abnormalities
